# PMC2696318__F3

Organism: Homo sapiens
Source: Harmonizome dataset PFOCR Pathway Figure Associations 2024
Set type: pathway
Association: protein-pathway associations extracted from figures in published literature
Measurement: association by literature curation

ROLES OF THE RAF/MEK/ERK PATHWAY IN CELL GROWTH, MALIGNANT TRANSFORMATION AND DRUG RESISTANCE (Pathway Figure Optical Character Recognition, )

Genes (8):
BAD, BRAF, FOXO3, GRB2, MDM2, MTOR, PDK1, PTEN

Study: PMC2696318
Link: https://pfocr.wikipathways.org/figures/PMC2696318__F3.html
